# PMC3427262 F1

Organism: Homo sapiens
Source: Enrichr library PFOCR Pathways 2023
Set type: genes read from a pathway figure of a published paper
Resource: https://pfocr.wikipathways.org/

Genes (9):
FOXO1 IRS2 ATG5 BECN1 TRAF2 BCL2 ATF4 ATG12 IGF1

Study: PMC3427262
